GO term: immune system development
Species: Rattus norvegicus
Database: Gene Ontology annotations
Description: The process whose specific outcome is the progression of an organismal system whose objective is to provide calibrated responses by an organism to a potential internal or invasive threat, over time, from its formation to the mature structure. A system is a regularly interacting or interdependent group of organs or tissues that work together to carry out a given biological process.
Identifier: GO:0002520
Parent terms: is a immune system process; is a system development; is a animal gross anatomical part developmental process
Child terms with annotated genes: somatic diversification of immune receptors (53); tolerance induction (22); hematopoietic or lymphoid organ development (132)
Aspect: biological process
Evidence codes: ISO sequence orthology

Genes annotated directly (4):
- Bcl2 (BCL2, apoptosis regulator): acts upstream of or within, ISO
- Cacna1c (calcium voltage-gated channel subunit alpha1 C): involved in, ISO
- Ro60 (Ro60, Y RNA binding protein): acts upstream of or within, ISO
- Smad3 (SMAD family member 3): acts upstream of or within, ISO

Further genes annotated to more specific terms (196):
Abl1, Acod1, Ada, Adam17, Adar, Adrm1, Ahr, Aicda, Aire, Apc, Artn, Asxl1, Atm, Bap1, Barx1, Batf, Bcl11b, Bcl2l11, Bcl3, Blvrb, Braf, C3, C3ar1, Cacnb4, Carmil2,
Ccl21, Ccnb2, Ccr4, Ccr6, Cd248, Cd2ap, Cd40lg, Cdh17, Cdkn2b, Cdr2, Cfc1, Cited2, Coa5, Crkl, Ctc1, Ctnnb1, Ctnnbl1, Cxcl13, Cxcr5, Cyren, Dcaf1, Dclre1c, Dicer1, Epb42, Ephb3,
Ercc1, Exo1, Exosc3, Exosc6, Fadd, Fancb, Fas, Fgf10, Fgf3, Flt3, Flvcr1, Foxe1, Foxi3, Foxj1, Foxn1, Foxp1, Foxp3, Gata3, Hand2, Havcr2, Hes1, Hmces, Hmgb1, Hnrnpk, Hoxa3,
Hoxb4, Hspd1, Icos, Id2, Ikzf1, Il15, Il7r, Jarid2, Kmt2a, Lef1, Lgals5, Lig4, Lilrb4, Lipa, Lmo4, Lrp5, Lrrc17, Lta, Ltb, Ltbr, Lyn, Mad1l1, Mafb, Map2k1, Map2k2,
Mapk1, Mapk3, Mcm3ap, Mims2, Mir188, Mlh1, Msh2, Msh3, Msh6, Myb, Nbn, Ncaph, Nfatc3, Nfkb2, Nfkbiz, Nhej1, Nkx2-3, Nkx2-5, Nkx3-2, Nr1h3, Nuggc, Onecut1, Pax1, Pbx1, Pcid2,
Pcyt1a, Pdpn, Pitx2, Pkn1, Pms2, Polb, Polm, Polq, Ppp2r3c, Prdm16, Prdx2, Prkdc, Psen1, Psen2, Psmb9, Ptprc, Raf1, Rag1, Rag2, Rbm15, Rc3h1, Rc3h2, Rcbtb2, Ret, Rev1,
Ripk3, Rnf168, Rnf8, Rorc, RT1-A1, RT1-A2, RT1-M3-1, Samd9l, Samhd1, Sanbr, Sbds, Sco1, Shh, Six1, Six4, Slc40a1, Slc46a2, Smc2, Smc4, Spns2, Srf, Stat5a, Stat5b, Swap70, Tbx1,
Tcf21, Tcf3, Tcf7, Tet2, Tgfb1, Tgfbr1, Tlx1, Tnfaip3, Tnfrsf11a, Tox, Tp53, Traf3ip2, Tyr, Ung, Xkr8, Xrcc4, Xrcc6, Yy1, Zbtb1, Zbtb46, Zmpste24
